# peptide-lysine-N-acetyltransferase activity

Organism: Mus musculus
Source: miEAA, miRPathDB GO Molecular function mature

microRNAs (1):
mmu-miR-3086-3p
